lobar bronchus epithelium development
Rattus norvegicus, Gene Ontology annotations

The biological process whose specific outcome is the progression of a lobar bronchus epithelium from an initial condition to its mature state. This process begins with the formation of the lobar bronchus epithelium and ends with the mature structure. The lobar bronchus epithelium is the tissue made up of epithelial cells that lines the inside of the lobar bronchus.

Identifier: GO:0060481
Parent terms: is a lung epithelium development; part of lobar bronchus development
Child terms with annotated genes: lung goblet cell differentiation (4)
Aspect: biological process
Evidence codes: ISO sequence orthology

Genes annotated directly (2):
- Adamtsl2 (ADAMTS-like 2): acts upstream of or within, ISO
- Hoxa5 (homeo box A5): acts upstream of or within, ISO

Further genes annotated to more specific terms (3):
- Cmtm6 (CKLF-like MARVEL transmembrane domain containing 6)
- Agr2 (anterior gradient 2, protein disulphide isomerase family member)
- Spdef (SAM pointed domain containing ets transcription factor)
